# neurodevelopmental disorder with spasticity and poor growth

Organism: Homo sapiens
Source: Rat Genome Database disease ontology annotations
Evidence codes: IAGP association of genotype and phenotype

An autosomal recessive intellectual developmental disorder characterized by axial hypotonia, delayed psychomotor development, poor feeding, and failure to thrive with onset in early infancy that has material basis in homozygous mutation in the UFC1 gene on chromosome 1q23.

Genes annotated directly (1):
- UFC1 (ubiquitin-fold modifier conjugating enzyme 1): IAGP from ClinVar; IAGP from OMIM; IAGP from ClinVar PMID:25741868; 1 more

Identifier: DOID:0070421
Synonyms: NEDSG; UFC1-RELATED CONDITION
Parent terms: is a autosomal recessive intellectual developmental disorder; is a Growth Disorders; is a Muscle Spasticity
